Cell type: Macrophage, Bone marrow, Colorectal Cancer
Species: Homo sapiens
Database: CellMarker 2.0
Cell Ontology: CL:0000235
Papers: Membrane marker selection for segmenting single cell spatial proteomics data. Nature communications 2022 (PMID 35422106)
Tissue: Bone marrow
Condition: Colorectal Cancer

Marker genes (2):
- CD163 (CD163 molecule): experiment (PMID 35422106)
- CD68 (CD68 molecule): experiment (PMID 35422106)
